# AC008731.1

Organism: Homo sapiens
Source: miEAA, NPInter mature

microRNAs (9):
hsa-miR-331-3p hsa-miR-371a-3p hsa-miR-452-3p hsa-miR-4676-3p hsa-miR-489-3p hsa-miR-490-3p hsa-miR-6835-3p hsa-miR-892c-3p hsa-miR-9-5p
